Organism: Caenorhabditis elegans
Source: WormEnrichr library Coexpression Predicted GO Molecular Function 2018
Set type: genes predicted for the term from their co-expression with genes already linked to it

Genes (159):
acl-3, air-1, algn-2, aos-1, ari-1.4, atx-3, B0207.6, C07H6.2, C08B6.8, C17G10.1, C23G10.7, C24F3.2, C25H3.3, C27H6.9, C30F12.2, C47E12.2, C49H3.4, ccnk-1, cdc-7, cdk-11.1, cdk-5, cdk-8, cep-1, cgt-3, chn-1,
cic-1, cogc-2, cpna-3, cyb-2.1, cyb-2.2, dhhc-3, dscc-1, dvc-1, edc-3, eri-1, erl-1, exo-1, exos-2, exos-3, exos-8, F02E9.7, F10E9.4, F13H10.3, F25B4.7, F44B9.8, F45G2.9, F52C6.3, F55A11.4, fan-1, fbf-1,
fbxl-2, fsn-1, gen-1, ggtb-1, gld-3, gly-13, gna-2, got-2.1, gphr-1, gtf-2H3, H20J04.9, hda-6, hop-1, hpr-17, hpr-9, ify-1, ima-1, imp-1, inx-14, inx-22, K07C5.2, lab-1, lpd-8, lsm-1, mals-1,
marc-3, mct-5, mcu-1, mdt-20, mel-26, metl-1, mex-6, mig-32, mom-2, mre-11, mrt-2, mtg-1, natb-1, nfyc-1, nish-1, nmat-2, nth-1, oma-2, pafo-1, pash-1, pelo-1, pfd-3, pgs-1, piga-1, pigo-1,
pink-1, pkc-3, plk-1, polk-1, pot-1, pri-1, psf-2, puf-6, puf-7, R05D3.8, rad-51, rars-2, rbg-3, rpb-3, rpb-9, rpc-25, rsa-1, sds-22, sir-2.4, ska-1, skpt-1, sna-1, snpc-1.1, snpc-1.2, spn-4,
spo-11, spsb-2, sqv-7, ssup-72, swd-2.2, swt-4, T07F8.4, T12C9.7, taf-11.3, taf-13, tag-124, tag-296, tbg-1, tbp-1, trm-1, tsen-34, ubc-7, ubh-2, usp-46, vps-26, vps-51, W02F12.4, W04B5.5, wdr-4, wht-2,
xpa-1, Y55F3AM.9, Y73B6BL.29, zfp-2, zhit-1, zipt-7.1, ZK632.12, ZK973.1, zyg-11

Set: sulfurtransferase activity (GO:0016783)
